Organism: Mus musculus
Source: miEAA, miRTarBase mature

microRNAs (1):
mmu-miR-1199-5p

microRNA set: Gkn2
